Gene list: nr1d1
Species: Homo sapiens
Database: Harmonizome dataset GeneRIF Biological Term Annotations
Description: nuclear receptor subfamily 1, group D, member 1. This gene encodes a transcription factor that is a member of the nuclear receptor subfamily 1. The encoded protein is a ligand-sensitive transcription factor that negatively regulates the expression of core clock proteins. In particular this protein represses the circadian clock transcription factor aryl hydrocarbon receptor nuclear translocator-like protein 1 (ARNTL). This protein may also be involved in regulating genes that function in metabolic, inflammatory and cardiovascular processes. [provided by RefSeq, Jan 2013] (NCBI Entrez Gene Database, 9572)
Set type: biological term
Association: gene-biological term associations from literature-supported statements describing functions of genes
Measurement: association by literature curation

Genes (5):
MED1, NR1D1, RORA, DGKH, APOA4
